microRNA set: TRPC4AP
Species: Homo sapiens
Database: miEAA, miRTarBase mature

microRNAs (33):
hsa-miR-106b-5p, hsa-miR-141-5p, hsa-miR-204-3p, hsa-miR-2277-3p, hsa-miR-3136-5p, hsa-miR-3192-5p, hsa-miR-3199, hsa-miR-320b, hsa-miR-324-5p, hsa-miR-326, hsa-miR-330-5p, hsa-miR-365a-5p, hsa-miR-365b-5p, hsa-miR-3660, hsa-miR-4286, hsa-miR-4314, hsa-miR-4439, hsa-miR-4513, hsa-miR-4526, hsa-miR-4646-5p, hsa-miR-4691-5p, hsa-miR-4740-5p, hsa-miR-514a-5p, hsa-miR-619-5p, hsa-miR-6506-5p,
hsa-miR-6749-3p, hsa-miR-6777-3p, hsa-miR-6792-3p, hsa-miR-6855-3p, hsa-miR-6857-3p, hsa-miR-8052, hsa-miR-888-3p, hsa-miR-93-5p
